GO term: fungal-type cell wall polysaccharide biosynthetic process
Species: Candida tropicalis MYA-3404
Database: Gene Ontology annotations
Description: The chemical reactions and pathways resulting in the formation of the polysaccharides which make up the fungal-type cell wall.
Identifier: GO:0051278
Parent terms: is a cell wall polysaccharide biosynthetic process; is a fungal-type cell wall polysaccharide metabolic process; part of fungal-type cell wall biogenesis
Child terms with annotated genes: beta-1,2-oligomannoside biosynthetic process (2); fungal-type cell wall beta-glucan biosynthetic process (2)
Aspect: biological process
Evidence codes: IEA electronic annotation

Genes annotated directly: acts upstream of or within, IEA (10):
CTRG_04668, CTRG_01208, MNS1, CTRG_01210, MNN10, MNN4-4, CTRG_04127, ROT2, CWH41, CTRG_03754

Further genes annotated to more specific terms (4):
- BMT3 (Bmt3p)
- CTRG_05630 (beta-mannosyltransferase)
- KRE5 (Kre5p)
- SMI1 (Smi1p)
